Organism: Arabidopsis thaliana
Source: Gene Ontology annotations
Aspect: molecular function
Evidence codes: IEA electronic annotation

Genes annotated directly (2):
- GPX1: enables, IEA
- GPX6: enables, IEA

GO term: phospholipid-hydroperoxide glutathione peroxidase activity
Catalysis of the reaction: a hydroperoxy polyunsaturated fatty acid + 2 glutathione = a hydroxy polyunsaturated fatty acid + glutathione disulfide + H2O.
Identifier: GO:0047066
Parent terms: is a peroxidase activity
